# calcium channel activity

Organism: Candidozyma auris
Source: Gene Ontology annotations
Aspect: molecular function
Evidence codes: IEA electronic annotation

Enables the energy-independent facilitated diffusion of a calcium ion through a transmembrane aqueous pore or channel.

Genes annotated directly (1):
- B9J08_000473: enables, IEA

Identifier: GO:0005262
Parent terms: is a monoatomic cation channel activity; is a calcium ion transmembrane transporter activity
